DNA-binding transcription factor activity
Candida dubliniensis CD36, Gene Ontology annotations

A transcription regulator activity that modulates transcription of gene sets via selective and non-covalent binding to a specific double-stranded genomic DNA sequence (sometimes referred to as a motif) within a cis-regulatory region. Regulatory regions include promoters (proximal and distal) and enhancers. Genes are transcriptional units, and include bacterial operons.

Identifier: GO:0003700
Synonyms: DNA binding transcription factor activity; gene-specific transcription factor activity; sequence-specific DNA binding transcription factor activity
Parent terms: is a transcription regulator activity
Child terms with annotated genes: DNA-binding transcription factor activity, RNA polymerase II-specific (86); DNA-binding transcription activator activity (8)
Aspect: molecular function
Evidence codes: IEA electronic annotation

Genes annotated directly: enables, IEA (23):
HAP2, MAC1, CD36_27380, SKO1, CUP2, CD36_29580, CAP4, GZF3, SFL2, FHL1, HAP43, HAC1, MET28, CD36_03250, FKH2, CBF1, RFX1, REP1, SFU1, GAT1, RCA1, SFL1, MET4

Further genes annotated to more specific terms (85):
AHR1, ARG81, ARG83, ASG1, CAP1, CAT8, CD36_12360, CD36_16700, CD36_23560, CD36_81180, CD36_81500, CTA4, CTA7, CTF1, CWT1, CZF1, DAL81, ECM22, FCR1, FGR17, FGR27, GRF10, HAL9, HAP3, LEU3,
LYS14, LYS142, LYS143, LYS144, MRR1, MRR2, PUT3, RGT1, ROB1, SEF1, SEF2, SKN7, STB5, SUC1, SUT1, SWI6, TAC1, TEA1, UGA3, UGA32, UGA33, UME6, UME7, UPC2, WAR1,
WOR2, YOX1, ZCF1, ZCF10, ZCF11, ZCF13, ZCF14, ZCF15, ZCF16, ZCF17, ZCF18, ZCF19, ZCF2, ZCF20, ZCF21, ZCF22, ZCF23, ZCF24, ZCF25, ZCF26, ZCF27, ZCF29, ZCF3, ZCF30, ZCF31,
ZCF32, ZCF35, ZCF38, ZCF39, ZCF4, ZCF5, ZCF8, ZCF9, ZFU2, ZNC1
